Organism: Homo sapiens
Source: ChEA3 tissue library, retina
Content: genes co-expressed with the factor in samples of this tissue

Co-expressed genes (299):
FAM114A1, SEC24D, PAPSS2, RHOJ, MYLK, TMOD3, RUNX2, TPST2, ADAM12, EHD2, PDLIM1, GBP3, STARD13, ECM1, COL12A1, PHLDB1, KANK2, UACA, CAPN2, DCBLD1, FRMD6, NEXN, ADAMTS12, VEGFC, TP53,
TRAM2, ZNF703, KLHL5, STK17B, GBP1, LAMC1, SUSD5, LIMS1, ITGB1, NR2F2, DAB2, TRIM5, PALM2AKAP2, INPP4B, DLC1, CCBE1, NAV1, PXDN, GNG12, PML, ALCAM, ZMAT3, EXT1, SWAP70, SELPLG,
TPM4, PARVA, TGFB1I1, HTR7P1, SLC9D1, RSU1, MYH9, EIF2AK4, PARP4, SSH1, LAMA4, FHL3, TICAM2, ZCCHC24, CLMP, RUNX1, ELK3, ITGA1, PCED1B, VCL, POGLUT3, SRPX2, EDEM1, CCDC9B, GLIPR1,
CREB3L2, MYOF, PALLD, ELF1, TLN1, ANTXR2, REEP3, FGF5, SH3RF2, ACTN4, HIC1, SPEG, PRSS23, SYNC, GCNT1, FKBP9, DCBLD2, LAMP1, LRP1, RAB13, PLK2, TPM1, OLFML2A, PLPP4, RPS27L,
CREB3L1, ATP10A, SPRED3, AC093616.4, PLOD2, CCDC80, ADAM9, CCDC190, NRP1, AXL, ARPC5, ATP10D, AC234582.1, PDGFC, ACTN1, MAP7D3, PDLIM7, RBMS3, F3, DTX3L, NT5C1B, SAMD9L, SPOCD1, C1QTNF9B, IL15RA,
FOXS1, PDCD1LG2, AHR, CSF1, AC098614.2, CASP1, DPYD, ATL3, RHBDF1, TRIOBP, PAWR, LPCAT2, ATP8B1, IFI44, THBS1, GNPTAB, ITGA5, ADGRL4, SEC23IP, MYADM, GPRC5A, SH3BP4, STEAP3, CDC42EP3, DYSF,
ITGB5, FAP, GLIPR2, HTR1D, DSEL, CCN3, TAX1BP3, EMP3, ARID5B, TMEM217, ARSJ, FAM86DP, TNFRSF11A, UGDH, TRIM6, SIX1, FLT3LG, BAG3, NFIC, LRRFIP1, TMEM255B, MSRB3, ATP2B4, ELL2, RHOA,
LOX, NDST1, ARHGAP22, LIMA1, QSOX1, BMS1P16, VIM, LMO7, PRR16, RP11-100G15.7, UBA7, SLC26A4, ARPC2, FBN1, SRPX, CHP1, MBNL1, ENPP1, FLNA, TGFBR2, PLAT, ATP8B2, BTN3A3, GLT8D2, PSMD4P1,
MYLK2, SIX4, CALHM2, RIN3, CAVIN1, FSTL1, TAGLN2, BMP1, GALNT2, ANO10, CAV1, NXPE3, DOCK5, CATSPER1, BAX, ZYX, ARHGEF10, DRAM1, LGALS1, TWIST1, MAP3K7CL, GJD3, HGSNAT, CHST3, TPM2,
AK5, SH3RF1, BDNF, DOCK1, TRIM8, MYL9, BMAL2, PDLIM1P4, TMEM263, VAMP5, MSN, IL12A, FHIP2A, FAS, SPATS2L, IGFBP7, IQGAP1, MOXD1, RRAS, GAS6, TBXA2R, VGLL3, SH2D4A, TWSG1, COL5A2,
IL7R, LUZP1, NABP1, CRIM1, IKBIP, CBR3, CDKN1A, FAM20C, PPP1R9B, CCN1, CSPG4, MMP2, ARHGAP18, TUFT1, CGB7, AC108463.2, STARD5, IFNWP19, NEK7, MMP14, LOXL2, BCL10, KCNK2, UCN2, STAT6,
SYNJ2, SMAD7, SP140L, PHACTR2, TNS2, CD99, DLG1, DDR2, RECK, PDLIM2, GATA6, CCDC71L, EPN1, NMI, TRBV12-4, ARHGAP31, TM4SF1, BANK1, INHBA, INSYN2B, MXRA8, AP3B1, CLCF1, FBXO32

Transcription factor: BNC2 (basonuclin zinc finger protein 2)
